Organism: Homo sapiens
Source: GeneSigDB
Tissue: Lymphoma
Study organism: Human
Platform: Affymetrix human genome U133 (HG-U133A and HG-133B)
Source paper: PMID 12946996, Table21

Genes (11):
- NFKBIE (NFKB inhibitor epsilon)
- FOSL1 (FOS like 1, AP-1 transcription factor subunit)
- FCER1A (Fc epsilon receptor Ia)
- SLA (Src like adaptor)
- CALM2 (calmodulin 2)
- PAK1 (p21 (RAC1) activated kinase 1)
- NFATC1 (nuclear factor of activated T cells 1)
- VAV3 (vav guanine nucleotide exchange factor 3)
- NFAT5 (nuclear factor of activated T cells 5)
- CAMK4 (calcium/calmodulin dependent protein kinase IV)
- JUNB (JunB proto-oncogene, AP-1 transcription factor subunit)

Signature: Lymphoma_Kaminski03_16genes
Table 2. NFAT-pathway-associated genes with differential expression in UCB versus AB CD4+ T cells Criteria for inclusion were as follows: at least one present (P) call and FC >/= 2 and change call is not equal to no change (NC). A negative number (*) indicates lower expression in UCB than AB; a positive number  higher expression in UCB than AB; -  the gene did not meet inclusion criteria at that time point; and genes with multiple results indicate multiple probe sets for that gene on the microarray.
